# regulation of cell migration

Organism: Danio rerio
Source: Gene Ontology annotations
Aspect: biological process
Evidence codes: IBA biological aspect of ancestor; IEA electronic annotation; IMP mutant phenotype; ISS sequence or structural similarity

Any process that modulates the frequency, rate or extent of cell migration.

Genes annotated directly (5):
- meak7 (MTOR associated protein, eak-7 homolog): involved in, ISS
- srgap2 (SLIT-ROBO Rho GTPase activating protein 2): involved in, ISS
- hace1 (HECT domain and ankyrin repeat containing E3 ubiquitin protein ligase 1): involved in, ISS
- churc1 (churchill domain containing 1): acts upstream of or within, IMP PMID:17980025
- robo4 (roundabout, axon guidance receptor, homolog 4 (Drosophila)): acts upstream of or within, IMP PMID:16481322

Genes annotated directly: involved in, IEA (9):
si:ch211-215c18.3, lama5, s1pr3b, s1pr1, si:ch211-241e1.3, thy1, lama3, lama2, s1pr2

Genes annotated directly: involved in, IBA (23):
plxna2, tmsb, fgf8b, sst6.2, slkb, fgf17, fgf16, fgf1a, plxnb3, plxna4, plxnc1, plxna3, fgf8a, fgf19, sst1.2, slka, amot, plxna1a, amotl2b, fgf3, amotl1, amotl2a, plxnb1a

Further genes annotated to more specific terms (120):
klf6a prox1a sema3c vegfaa npas4l pdgfbb bcl6aa f3b abl1 syk sema4aa peak1 arhgef39 si:rp71-17i16.5 znf703 tlr2 egfl6 sack1hb csf1rb mdga2a tek zbtb16b arhgap4b nsmfb ccl33.3
gnb1a ccl25b srgap1a sema4d apela ppp2r3a cnn2 ccn1l2 fignl2 sema4f gata3 myd88 sema3b ltb4r2a ptpn6 spns2 lrch1 gpr183a zgc:153759 stk39 inpp5d srgap3 sema4e sema4ab sema3aa
pdgfaa anos1b dpysl2b asap1b kdrl flt4 arpin si:dkey-49n23.1 akt3b asap1a phf8 shtn1 anos1a sema3e sema7a lmln lbx2 c3a.1 rap2aa lta sack1ha zmp:0000000936 ccn1 mfrp sema3ab
sema6d csf1ra nrp1a reck elp6 mt2 sema3d ccl39.2 adam8b ripor2 llgl2 rap2ab tnfrsf19 hmox1a si:ch211-113g11.6 sema5a smad5 elp5 nkd1 kdr miip cxcr3.1 pdgfc kita nexmifa
si:ch211-167j9.5 inppl1a il6r srpx2 sema4gb plvapb nsmfa ptk2ba kif26ab sema5ba dock8 cftr kitb tmem201 prcp lef1 zbtb16a stk24b pdgfrb pik3cg

Identifier: GO:0030334
Parent terms: is a regulation of cell motility
Regulates: regulates cell migration
Child terms with annotated genes: regulation of leukocyte migration (30); regulation of endothelial cell migration (15); regulation of smooth muscle cell migration (1); positive regulation of cell migration (76); negative regulation of cell migration (27); regulation of angioblast cell migration involved in selective angioblast sprouting (1); regulation of cell migration involved in somitogenic axis elongation (2); regulation of trophoblast cell migration (1); regulation of glial cell migration (1); regulation of hematopoietic stem cell migration (3); regulation of neuron migration (9)
